# hilus of the DG

Organism: Mus musculus
Source: Enrichr library Allen Brain Atlas
Set type: genes expressed above or below the brain average in a brain structure
Resource: http://www.brain-map.org/

Up-regulated or higher (301):
Pip5k1a, Egln1, Fam114a2, Hdac1, Nrp1, Btbd3, Vwa3b, Myef2, Cdk4, Clvs2, Mindy3, Pip5k1b, Ipo13, Epha7, Nvl, Mtmr12, Rps10, Mapk3, Fyn, Nhsl1, Siral2, Tpst1, Cdk12, Sipa1l2, Tada1,
Dscaml1, Tgfb2, Lct, Syt17, Ezh1, Zfp90, Rchy1, Mfsd2a, Cpsf7, Recql5, Arid1b, Rps7, Asphd2, Lin7c, Pim2, Arhgef25, Plekha2, Xpr1, Ivd, Ak4, Trps1, Iyd, Ctdnep1, Nsun7, Ehd1,
Rack1, Colgalt1, Setd2, Sfswap, Snrnp40, Pygo1, Clstn2, Thbs3, Nop58, Tnfaip8l3, Rasl11a, Lrrtm4, Mpdz, Mrtfa, Fau, Nrg2, Nup188, Map3k2, Crispld1, Prkag2, Tdo2, Hnrnpab, Rerg, Ncor2, Dhx33,
Aff4, Pitpnm2, Pfn1, Tmed9, Gmppa, Ppib, Rnf10, Stim2, Hnrnpm, St7, Rhob, Ccbe1, Dcc, Rasl10a, Bop1, Tkfc, Lonrf3, Wipi2, KIAA0247, Ip6k2, Clock, Cttn, Dars1, Tmem108, Mta2,
Ak5, Cys1, Prdm5, Actr3, Zbtb20, Qrich1, Yme1l1, Zfp706, Rbm15, Pcgf6, Nr4a3, Npy2r, Shisa6, Or52b4, Ubxn4, Tomm34, Cdc26, Ube2g2, Vps13c, Il1r1, Sybu, Nectin3, Cog4, Ankrd46, Lpl,
Tnrc6c, Cbfb, Vps13b, Iqgap2, Ncor1, Sh3gl1, Cyth1, Sgip1, Pcdh20, Ca12, Tnfrsf25, Srek1, Tle1, Mpv17, C19ORF52, Nadk, Nmt1, Rpusd3, Kdm2a, Slc4a7, Sorbs1, Rnf182, Dyrk1a, Sntg1, Atxn7l1,
Golga2, Yipf1, Cyp7b1, Cbx5, Tnr, Med13, KIAA2022, Maz, Rnf114, Carmil1, Chst2, Arsb, Tead1, Rplp0, Htr4, Mrps26, Nprl3, Lyst, Lrrn2, Srsf6, Rps15a, Kptn, Gpc4, Zkscan1, Pkd1,
Baz1b, Gabrr2, Rere, Slc39a6, Itch, Gng2, Islr2, Tmem106b, Zhx2, Bok, Cd109, Rreb1, Gnaq, Stc2, Slc6a15, Nr3c2, Slc44a5, Lingo2, Fbxo41, Abi1, Rlf, Cblb, Ippk, Dyrk1b, Ppfia2,
Galnt17, Pla2g5, Lats2, Uhrf2, Rpl22, Kctd3, Edem2, Eif4e3, Rras2, Lhfpl2, Mbd5, Ppp6r3, Mfap3, C1ql2, Rpl31, Tyk2, Setd5, Srsf1, Sugp2, Sipa1l3, Mmp16, Flrt3, Med12l, Cdh9, Foxk1,
Tmem150c, Dennd2b, Anxa11, Smoc2, Kctd4, Sema5a, Ntf3, Dock10, Pdcd4, Ccdc85a, Lrp1b, Mmd2, Arhgap39, Crlf1, C21ORF91, Pdia3, Add3, Cpt1c, Ahcyl2, Fat4, Metap1d, Elk1, Nsa2, Srsf10, Btbd9,
Ap3b1, Actl6b, Vps26c, Kctd6, Psme3, Cul9, Prox1, Zeb2, Wnt7b, Zmym4, Kcnj6, Ddx55, Flad1, Bhlhb9, C1ORF27, Glis3, Zfpm2, Usp47, Nfia, Lman2l, Orai2, Tmcc1, Pabpc1, Camkk1, Ppp1r10,
Morc3, Il1rap, Atp6v0a1, Dsp, Auts2, Rfx3, Tsc2, Ehd3, Sh3bp5, Spns2, Tardbp, Pdlim5, Cpox, Psma1, Kcng3, Zfp609, Sdcbp, ZNF189, Map3k4, St6galnac3, Cnih2, Kbtbd7, Cpsf6, Eapp, Gse1,
Sri

Down-regulated or lower (300):
Ankrd34b, Got1l1, Zdhhc9, Plp1, Sesn3, Arhgef10, Ndrg1, Plcxd2, Esyt1, Cdc42ep3, Htr1b, Grb7, Podxl2, Arl2, Amy2b, Prr18, Hs6st2, Osbpl9, Jkamp, Tpbg, Slc38a1, Tfpi, Lrrc27, Rasgrp2, Blvra,
Tmem163, Tshz2, Kazn, Plcb4, Brca1, Sema3a, S100a10, Abcc12, Ltbp3, Nrsn2, Ghdc, Itgb4, Itih3, Kcnmb1, Nova1, Angptl3, Adora3, Aldh1a2, Klk6, Ntm, Gtf2ird1, Galnt12, Hoxc6, Bmx, Jam2,
Slc18a2, Paip2b, Prkca, Abhd4, Mapk12, Slc8a3, Mobp, Odf4, Deptor, Etfa, Pigz, Kctd8, Nynrin, Col24a1, Tacr3, Traf5, Whrn, Tppp3, Hlx, Ubl4a, Gpr153, Mag, Rasa4, Dhrs13, Rc3h1,
Cngb3, Inpp5f, Slc6a11, Resp18, Lman1l, Clec11a, Alms1, Enpp2, Jup, Abca2, Igsf9b, Isoc1, Aqp2, Klhl14, Rassf2, Grm8, Aspa, Ghr, Dlk1, Grm3, Adamts2, Slc17a6, Samd4, Pik3c2b, Mmrn2,
Mab21l1, KIAA0930, Itga2b, Gabra3, Hivep1, Itga10, Ethe1, Gabrq, Arhgef15, Ehd4, Pacs2, Chchd10, Tmem65, SERPINB1, Spp1, Ttc39a, Polk, Prokr2, Rab31, C17ORF74, Dscam, Mbp, Tmem39a, P2ry14, Cmtm5,
Ebf3, Hes7, Nlrc4, Tfap2d, Pbx3, Lhfpl3, Kctd9, Syt2, Galr1, Hmgb4, Epm2a, Grb10, Septin4, Arhgef10l, Ankrd55, Elovl1, Myo10, Fbxo3, St8sia1, Prr5l, Hrh1, Tlx2, Kcnt1, Scn4b, Eml1,
Oprl1, Efna5, Sema6a, Clcn5, Plaat1, Fam20c, Fhod3, Cacna2d2, Spmap2, Gatm, Unc5b, Akap12, Ctnna3, Adamtsl2, Vegfb, Rgs17, Grin3a, Erg, Bcl2, Bend5, Hhatl, Slc18a3, Col16a1, Prune2, Atg16l2,
Sh2d1b1, Plcd4, Gjc3, Gucy1a1, Slc39a14, Lgr5, Zfp521, Rcan2, Sv2c, Rnd1, Fa2h, Gltp, Hoxd8, Adamts16, Dlx5, Kcnh8, Cldn11, Atp1b3, Trim66, Nap1l5, Il17rc, FAM205A, Pip5kl1, Slc22a2, Gria4,
Slc30a9, Cacng5, Gap43, Npc1, Myc, Rassf4, Trpm2, Myot, Pax7, Rnf152, S100b, Dennd2c, Txndc17, Lrrc49, Dpp10, Enpp6, Ampd3, C4ORF33, Adamts4, Gpx3, Maob, Tmem94, ZNF208, Dll4, Entpd3,
Minar1, Grip2, Mvk, Hsf4, Rida, Cd180, Adss1, Yars2, Lrig1, Coro6, Sox5, Dusp10, Chrm2, Glra1, Apln, Rnf13, Th, Igsf21, Ret, Antkmt, Rabif, Myh14, Gata3, Rhog, Tbc1d4,
Abat, Vwa5b2, Gimap8, Vat1l, Cdk18, Arhgap36, Astn2, Ankfn1, Cish, Cdh7, Ache, Dmac2, Cds1, Slc12a3, Pcdh11x, Hcn2, Syce1, Cdh18, Tmem63a, Utrn, Pvalb, Asb15, Hjurp, Cryab, Sorcs1,
Bbox1, Cdhr3, Elmo1, Esrrg, Cit, Cntn2, Glrb, Jam3, Cdyl2, Mapk6, Krt71, LGALS9B, Coro2a, Plk3, Mcf2, Nme5, Meis2, Dct, Apc2, Glb1l, Plekhh1, Gpr6, Lhx5, Slc6a9, Kank4
